# Coinfection

Organism: Homo sapiens
Source: Harmonizome dataset DisGeNET Gene-Phenotype Associations
Set type: phenotype
Association: gene-phenotype associations curated from genetic association studies
Measurement: genetic association by data aggregation from genome-wide association and other genetic association studies

Genes (241):
ABCA1, ACTB, AFP, AGRP, AHR, AKT1, ALB, AMBP, ANXA6, APOBEC3B, ARG1, ARTN, ATAD1, AZU1, BCAR3, BCL2, BMP1, BMPER, BRCA1, BRD4, C1QL1, CACNA1B, CAP1, CAV2, CBLIF,
CCL2, CCL5, CCR2, CCR5, CD14, CD163, CD33, CD38, CEACAM3, CEACAM5, CEACAM7, CFB, CFH, CHAT, CHML, COX8A, CRH, CRP, CRYL1, CXCL1, CXCL10, CXCL11, CXCL12, CXCL8, CXCL9,
CXCR4, CYP26A1, CYP2B6, CYP3A4, DAPK1, DECR1, DEFB4A, DEFB4B, DENR, DHCR7, DHFR, DNAJC5, DPP4, E2F1, EGR1, EIF2AK2, ELANE, ELAVL1, ENTPD1, EPHA3, EPRS1, ERVW-1, EXT1, F12, F8,
FCGR2C, FCGR3A, FCGR3B, FGF2, FGF9, FLNA, FOXA2, GAPDH, GDF15, GJA1, GLB1, GLUD1, GPT, GRN, H6PD, HACD1, HAMP, HDLBP, HEBP1, HLA-B, HLA-DQB1, HLA-G, HMOX1, HPS4, HSP90B1,
HSPA4, IER3IP1, IFNA1, IFNA13, IFNA2, IFNA4, IFNAR2, IFNB1, IFNG, IFNL3, IL10, IL15, IL17A, IL17C, IL18, IL1A, IL1B, IL2, IL22, IL32, IL33, IL33R, IL4, IL6, IRF3,
ITGA2B, ITPA, IVNS1ABP, KIF22, KLKB1, KLRC2, LMLN, LNPEP, LPL, LTF, LXN, LYZ, MAP2K1, MBL2, MBP, METAP2, MMP1, MMP9, MPO, MRPL41, MSMB, MST1, MUC2, MYD88, NAT2,
NDUFS3, NFE2L2, NFKB1, NLRP3, NLRP6, NR4A3, NT5C2, NTM, OAS1, OBP2A, OPN1SW, PARS2, PCNA, PDLIM7, PF4, PGPEP1, PIK3CA, PIK3CB, PIK3CD, PIK3CG, PMEL, PPARG, PPIG, PRCP, PRDX2,
PROM1, PRSS50, PSEN1, PSG2, PSMB8, PTPN11, PTPN2, RAD51, RAG1, RHOF, RMC1, RNF34, RTN2, S100A8, SCD, SEC14L2, SERPINA1, SERPINB6, SERPINB9, SERPINE1, SLBP, SLC25A3, SMARCB1, SMOX, SNAP25,
SOAT1, SORBS1, SRR, ST13, ST14, STAM2, STIL, STXBP1, SULT2A1, SUMF2, TACC3, TAP1, TCN1, TGFB1, TGM3, TICAM1, TIMP4, TLR2, TLR3, TLR4, TLR9, TMPRSS13, TNF, TNFSF10, TP53,
TP53I3, TPI1, TPO, TRAP, TREML1, TRIM22, TRIM69, TSLP, UBASH3B, UBE2B, UGDH, UTRN, VN1R2, VN1R4, VN1R5, ZAP70

Link: https://www.disgenet.org/browser/0/1/0/C0275524
